Organism: Homo sapiens
Source: Probes & Drugs

Targets (6):
- ABL1 (ABL proto-oncogene 1, non-receptor tyrosine kinase): biochemical pActivity 8.64
- KIT (KIT proto-oncogene, receptor tyrosine kinase): biochemical pActivity 6.38
- MAPK14 (mitogen-activated protein kinase 14): biochemical pActivity 7.5
- PDGFRA (platelet derived growth factor receptor alpha): biochemical pActivity 7.38
- PDGFRB (platelet derived growth factor receptor beta): biochemical pActivity 7.38
- SRC (SRC proto-oncogene, non-receptor tyrosine kinase): biochemical pActivity 7.42

Compound: PD083846
